ZNF569 (zinc finger protein 569)
Homo sapiens, ChEA3 tissue library, osteoblast

Content: genes co-expressed with the factor in samples of this tissue

Co-expressed genes (300):
MTMR9, TMEM181, CDC73, GOLT1B, RAB6A, SH3GLB1, PGM3, ZNF146, EXOC5, WWP1, WDR41, TMEM167A, WDR47, LYSMD3, SSR1, ZNF770, ZMPSTE24, KLHL28, CMPK1, ELMOD2, PRKACB, FAR1, RNF14, ZNF260, FKBP14,
PPP2R5E, UTP14C, GPR180, NMD3, IREB2, MAP4K5, KPNA3, ALKBH8, AMMECR1L, SCYL2, UPRT, NEMF, CNEP1R1, HOMER1, MFAP3, SHOC2, ZBTB6, AZIN1, MTPN, PTP4A1, MOB1B, ARFIP1, ZNF616, ZFP69B, RAB18,
PAK2, C5orf24, BBS7, SEC24B, SLC30A9, MSANTD3-TMEFF1, AP5M1, SMIM13, ACTR2, CCDC126, DNAJC3, ZFR, RNF6, USO1, ZNF542P, TRAPPC6B, VKORC1L1, YME1L1, WNK3, BLZF1, SEC24D, UBA5, TMX3, OTUD6B, EDEM3,
RAB3GAP2, FAM220A, JKAMP, TAF13, RAB10, UBLCP1, KIF5B, C8orf48, TMED7, DHX29, DNAJB14, HSPA13, PAFAH1B1, SLC30A5, VPS37A, RIT1, CDK8, CUL5, NAP1L3, TOMM70, TMEM263, ZBTB11, KIF1B, TARS1, SACS,
MBLAC2, KMT5B, PRKAB2, CALU, FERMT2, RC3H2, NAA25, LEMD3, KLHL9, MTMR2, SACM1L, IBTK, MTMR6, ARCN1, ARPC5, ZNF30, RSPRY1, NPTN, PGM2L1, ARFGAP3, CCDC47, DNM1L, SLAIN2, UBE2G1, AL022067.1,
OSBPL11, FCF1P2, GNG12, RBAK, PARG, YWHAG, KLHL20, ATL1, PICALM, ABCA11P, WDFY1, PHF20L1, UFL1, RIOX2, AFF4, RDX, AMMECR1, ZNF287, SNX4, STK39, PYROXD1, PDIK1L, POSTN, EPRS1, CDC42SE2,
RNGTT, MIGA1, VCPKMT, KLHDC10, TWF1, CEBPG, GUF1, MINDY3, SELENOI, GNAQ, ZFP69, TMTC3, ZMYND11, SCFD1, MAPK1, MAPK6, MMGT1, UBE2Q2, PJA2, ZNF24, ZHX1, FBXO28, VCAN, ZNF41, EXTL2,
TMEM117, CCDC186, SBDS, RWDD4, RBM41, CD2AP, USP47, GRSF1, GNPDA2, CRK, MBTPS2, GPATCH11, LRP12, RAD17, PTAR1, AGPS, ZNF112, GOLGA5, JRKL, SEC23A, MTDH, TMEM167B, PALS1, PLEKHA8, HIPK1,
PIBF1, ZDHHC21, STAM2, PLEKHF2, BTBD7, TDG, TM9SF3, PLS3, PAWR, NUS1, EDIL3, TES, COPB1, PLAA, TMEM267, ZNF134, CAMSAP2, ZNF454, NFYA, DLD, CD58, PPP1R12A, ACTR3, LTN1, DPY19L1,
AKAP11, ZNF45, ZNF565, ANO6, LARP1B, ODR4, USP16, GNPAT, RAB2A, MAP9, ARMC8, CYP2R1, ZNF614, TASOR2, FHIP2A, MSRB3, SGPL1, UGGT2, AADAT, ENTPD5, C10orf88, UBE3A, DPY19L3, DCUN1D4, STK17A,
SMARCAD1, PNPLA8, SCOC, PPIP5K2, UBR3, LATS1, SMC6, NREP, ZNF420, TGDS, TRUB1, ABHD13, SEC24A, ANKRD46, GZF1, LIG4, PDZD8, RELCH, MSANTD4, GNA13, OCRL, MINDY2, KDELR2, INHBA, ZNF180,
CUL2, TRMT13, LSM11, ZFP1, ZNF518B, CCDC6, ABRAXAS2, CHSY3, EFCAB10, ZNF613, RAB5A, COG5, SENP6, ITCH, TNKS2, LRRC40, ZNF322, FBXO30, PIGM, RNF111, ZNF433, ZNF816, STX12, DIS3, ZNF155
